17086209-Table2
Homo sapiens, Harmonizome dataset GeneSigDB Published Gene Signatures

Study: PMID:17086209
Link: http://genesigdb.org/genesigdb/signaturedetail.jsp?signatureId=17086209-Table2
Set type: PubMedID
Association: gene-PubMedID associations by PubMedID of publication reporting gene signature
Measurement: association by data aggregation

Genes (8):
PHF14, RNF43, MARCKS, MSH3, NCOR1, FXR1, B2M, CTNND1
